Relations of Saccharomyces cerevisiae COX15 in curated interaction databases, through Pathway Commons

COX15 interacts with CCR4 (BioGRID) [PMID 29158339]; CCT3 (BioGRID) [PMID 18511909]; COA1 (BioGRID) [PMID 23979592]; COA3 (BioGRID) [PMID 23979592]; COX10 (BioGRID) [PMID 19841065]; COX20 (BioGRID) [PMID 27550809]; COX4 (BioGRID) [PMID 23864706]; IMD3 (IntAct) [PMID 16429126]; NAB2 (BioGRID) [PMID 19840948]; PET117 (BioGRID) [PMID 27998984]; RPL28 (IntAct) [PMID 16429126]; RPL3 (IntAct) [PMID 16429126]; SLF1 (BioGRID) [PMID 22271760]; SSA1 (IntAct) [PMID 16429126]; SSA2 (IntAct) [PMID 16429126].